PMC3012148__F2
Homo sapiens, Harmonizome dataset PFOCR Pathway Figure Associations 2023

Biosynthetic pathway of sphingolipids that mediate expressions of genes associated with cellular processes in cancer (Pathway Figure Optical Character Recognition, )

Study: PMC3012148
Link: https://pfocr.wikipathways.org/figures/PMC3012148__F2.html
Set type: pathway

Genes (18):
- BAX (BCL2 associated X, apoptosis regulator)
- BID (BH3 interacting domain death agonist)
- CCN2 (cellular communication network factor 2)
- CDK4 (cyclin dependent kinase 4)
- CERK (ceramide kinase)
- CS (citrate synthase)
- EGFR (epidermal growth factor receptor)
- FGF4 (fibroblast growth factor 4)
- GFAP (glial fibrillary acidic protein)
- LEFTY1 (left-right determination factor 1)
- MAP2 (microtubule associated protein 2)
- MMP1 (matrix metallopeptidase 1)
- MMP2 (matrix metallopeptidase 2)
- MMP9 (matrix metallopeptidase 9)
- PTEN (phosphatase and tensin homolog)
- STIM1 (stromal interaction molecule 1)
- TXNIP (thioredoxin interacting protein)
- ZNF580 (zinc finger protein 580)
